Gene set: blood
Species: Homo sapiens
Database: Enrichr library OMIM Disease
Set type: genes associated with a disease
Resource: http://www.omim.org/downloads

Genes (36):
- A4GALT (alpha 1,4-galactosyltransferase (P1PK blood group))
- ABO (ABO, alpha 1-3-N-acetylgalactosaminyltransferase and alpha 1-3-galactosyltransferase)
- ACHE (acetylcholinesterase (Yt blood group))
- ACKR1 (atypical chemokine receptor 1 (Duffy blood group))
- AQP1 (aquaporin 1 (Colton blood group))
- AQP3 (aquaporin 3 (Gill blood group))
- ART4 (ADP-ribosyltransferase 4 (inactive) (Dombrock blood group))
- ATP1B1 (ATPase Na+/K+ transporting subunit beta 1)
- B3GALNT1 (beta-1,3-N-acetylgalactosaminyltransferase 1 (Globoside blood group))
- B4GALGT2
- BCAM (basal cell adhesion molecule (Lutheran blood group))
- BSG (basigin (Ok blood group))
- C4A (complement C4A (Chido/Rodgers blood group))
- CD151 (CD151 molecule (Raph blood group))
- CD44 (CD44 molecule (IN blood group))
- CD55 (CD55 molecule (Cromer blood group))
- CR1 (complement C3b/C4b receptor 1 (Knops blood group))
- ERMAP (erythroblast membrane associated protein (Scianna blood group))
- FUT3 (fucosyltransferase 3 (Lewis blood group))
- GCNT2 (glucosaminyl (N-acetyl) transferase 2 (I blood group))
- GYPA (glycophorin A (MNS blood group))
- GYPB (glycophorin B (MNS blood group))
- GYPC (glycophorin C (Gerbich blood group))
- ICAM4 (intercellular adhesion molecule 4 (Landsteiner-Wiener blood group))
- KEL (Kell metallo-endopeptidase (Kell blood group))
- KLF1 (KLF transcription factor 1)
- RGS5 (regulator of G protein signaling 5)
- RHCE (Rh blood group CcEe antigens)
- RHD (Rh blood group D antigen)
- SELE (selectin E)
- SEMA7A (semaphorin 7A (JohnMiltonHagen blood group))
- SF (Stoltzfus blood group)
- SLC14A1 (solute carrier family 14 member 1 (Kidd blood group))
- SLC2A1 (solute carrier family 2 member 1)
- SLC4A1 (solute carrier family 4 member 1 (Diego blood group))
- XG (Xg glycoprotein (Xg blood group))
